MP_ABNORMAL_SPERMATOGONIA_NUMBER
Mus musculus, MSigDB 2026.2.Mm, Mammalian Phenotype Ontology

any anomaly in the numbers of the large unspecialized male germ cells that give rise to spermatocytes

Exact source: MP:0014616

Members (19):
Dhh Fancm Rnf8 Zbtb16 Tspyl5 Mcm9 Fshb Pik3cb Nxf2 Etv5 Usp1 Rpl39l Acvr2a Cirbp Wfs1 Ranbp9 Phyh Brip1 Pramel1
